Organism: Drosophila melanogaster
Source: Gene Ontology annotations
Aspect: biological process
Evidence codes: IBA biological aspect of ancestor; IDA direct assay; IEA electronic annotation; IEP expression pattern; IGI genetic interaction; IMP mutant phenotype; ISS sequence or structural similarity

Genes annotated directly (12):
- CG13334 (uncharacterized protein): involved in, ISS
- Gpdh1 (Glycerol-3-phosphate dehydrogenase 1): involved in, IGI with Ldh PMID:31399469
- Tpi (Triose phosphate isomerase): involved in, IMP PMID:16980388; IEA; IBA
- Gapdh1 (Glyceraldehyde 3 phosphate dehydrogenase 1): involved in, IEP PMID:3149711; IBA; IEA
- Pgk (Phosphoglycerate kinase): involved in, IEA; ISS; IBA
- CG9961 (uncharacterized protein): involved in, IEA; ISS; IBA
- Ldh (Lactate dehydrogenase): involved in, IGI with Gpdh1 PMID:31399469
- Ald1 (Aldolase 1): involved in, IDA PMID:2128175; IEA; IBA
- CG9010 (uncharacterized protein): involved in, IBA; IEA
- Hex-C (Hexokinase C): involved in, IBA; IEA
- Gapdh2 (Glyceraldehyde 3 phosphate dehydrogenase 2): involved in, IEP PMID:3149711; IBA; IEA
- Pfk (Phosphofructokinase): involved in, IMP PMID:7929140; IEA

Genes annotated directly: involved in, IEA; IBA (4):
PyK, Pgi, Hex-A, Eno

Genes annotated directly: involved in, IEA (11):
Hex-t2, CG7069, CG11249, CG12229, Pglym87, CG7059, Ald2, CG7362, CG6650, Pglym78, CG2964

Further genes annotated to more specific terms (1):
- Pgm1 (Phosphoglucose mutase 1)

GO term: glycolytic process
The chemical reactions and pathways resulting in the breakdown of a carbohydrate into pyruvate, with the concomitant production of a small amount of ATP and the reduction of NAD(P) to NAD(P)H. Glycolysis begins with the metabolism of a carbohydrate to generate products that can enter the pathway and ends with the production of pyruvate. Pyruvate may be converted to acetyl-coenzyme A, ethanol, lactate, or other small molecules.
Identifier: GO:0006096
Parent terms: is a pyruvate metabolic process; is a generation of precursor metabolites and energy; is a carbohydrate catabolic process; is a pyridine nucleotide catabolic process; is a ADP catabolic process; is a ATP metabolic process; is a nicotinamide nucleotide metabolic process; part of aerobic respiration
Child terms with annotated genes: glycolytic process through fructose-6-phosphate (18)
